Agenesis of second permanent molar
Homo sapiens, Human Phenotype Ontology gene annotations

Agenesis of either mandibular second permanent molar or maxillary second permanent molar.

Identifier: HP:0011057
Synonyms: Agenesis of twelve year molar; Failure of development of second permanent molar; Failure of development of twelve year molar
Parent terms: is a Agenesis of permanent molar

Genes with this phenotype in their diseases (1):
- KCTD1 (potassium channel tetramerization domain containing 1): dental radicular dysplasia (OMIM:621434, 2/9)
